Gene set: hsa-miR-1468
Species: Homo sapiens
Database: Harmonizome dataset TargetScan Predicted Conserved microRNA Targets
Description: microRNA 1468. microRNAs (miRNAs) are short (20-24 nt) non-coding RNAs that are involved in post-transcriptional regulation of gene expression in multicellular organisms by affecting both the stability and translation of mRNAs. miRNAs are transcribed by RNA polymerase II as part of capped and polyadenylated primary transcripts (pri-miRNAs) that can be either protein-coding or non-coding. The primary transcript is cleaved by the Drosha ribonuclease III enzyme to produce an approximately 70-nt stem-loop precursor miRNA (pre-miRNA), which is further cleaved by the cytoplasmic Dicer ribonuclease to generate the mature miRNA and antisense miRNA star (miRNA*) products. The mature miRNA is incorporated into a RNA-induced silencing complex (RISC), which recognizes target mRNAs through imperfect base pairing with the miRNA and most commonly results in translational inhibition or destabilization of the target mRNA. The RefSeq represents the predicted microRNA stem-loop. [provided by RefSeq, Sep 2009] (NCBI Entrez Gene Database, 100302115)
Link: http://www.targetscan.org/cgi-bin/targetscan/vert_70/targetscan.cgi?mirg=hsa-miR-1468
Set type: microRNA
Association: target gene-microRNA associations predicted using conserved miRNA seed sequences
Measurement: association by computational motif search

Genes (16):
- ST3GAL4 (ST3 beta-galactoside alpha-2,3-sialyltransferase 4)
- FUBP3 (far upstream element binding protein 3)
- STK40 (serine/threonine kinase 40)
- PCBP2 (poly(rC) binding protein 2)
- RAD51B (RAD51 paralog B)
- CUX1 (cut like homeobox 1)
- SYNGAP1 (synaptic Ras GTPase activating protein 1)
- PRRT2 (proline rich transmembrane protein 2)
- TNRC6B (trinucleotide repeat containing adaptor 6B)
- MID1 (midline 1)
- AGAP1 (ArfGAP with GTPase domain, ankyrin repeat and PH domain 1)
- DHDDS (dehydrodolichyl diphosphate synthase subunit)
- GADD45G (growth arrest and DNA damage inducible gamma)
- TNF (tumor necrosis factor)
- SEMA3D (semaphorin 3D)
- FOXP4 (forkhead box P4)
